Organism: Homo sapiens
Source: Enrichr library Rummagene transcription factors
Set type: gene sets mined from supplementary tables of open-access papers
Resource: https://rummagene.com/

Genes (44):
- CCAR1 (cell division cycle and apoptosis regulator 1)
- SF3B3 (splicing factor 3b subunit 3)
- SNX5 (sorting nexin 5)
- EIF4A2 (eukaryotic translation initiation factor 4A2)
- EIF4G1 (eukaryotic translation initiation factor 4 gamma 1)
- RPS12 (ribosomal protein S12)
- NOP58 (NOP58 ribonucleoprotein)
- NUCLEOLIN (nucleolin multifunctional protein)
- RPS11 (ribosomal protein S11)
- RPL21 (ribosomal protein L21)
- RPL17 (ribosomal protein L17)
- EEF2 (eukaryotic translation elongation factor 2)
- RPS3 (ribosomal protein S3)
- RPS8 (ribosomal protein S8)
- PUM1 (pumilio RNA binding family member 1)
- PPAN-P2RY11 (PPAN-P2RY11 readthrough)
- AP1G1 (adaptor related protein complex 1 subunit gamma 1)
- EIF4G2 (eukaryotic translation initiation factor 4 gamma 2)
- RPL37 (ribosomal protein L37)
- RABGGTB (Rab geranylgeranyltransferase subunit beta)
- RPL4 (ribosomal protein L4)
- RPL13A (ribosomal protein L13a)
- EIF4A1 (eukaryotic translation initiation factor 4A1)
- RPL13 (ribosomal protein L13)
- HSPA9 (heat shock protein family A (Hsp70) member 9)
- PPAN (peter pan homolog)
- RPL7A (ribosomal protein L7a)
- RACK1 (receptor for activated C kinase 1)
- ATP5F1B (ATP synthase F1 subunit beta)
- RBMX (RNA binding motif protein X-linked)
- CCNB1IP1 (cyclin B1 interacting protein 1)
- PRPF39 (pre-mRNA processing factor 39)
- RPS13 (ribosomal protein S13)
- RPL3 (ribosomal protein L3)
- EEF1B2 (eukaryotic translation elongation factor 1 beta 2)
- UBAP2 (ubiquitin associated protein 2)
- RPL23A (ribosomal protein L23a)
- TNPO2 (transportin 2)
- RPL5 (ribosomal protein L5)
- CKAP5 (cytoskeleton associated protein 5)
- RPS20 (ribosomal protein S20)
- GNL3 (G protein nucleolar 3)
- SNRPB (small nuclear ribonucleoprotein polypeptides B and B1)
- NOP56 (NOP56 ribonucleoprotein)

Gene set: PMC4150776-supp Gku664 nar-00760-y-2014-File009.xlsx-LF NOP58KD RBFOX2KD-hostgene LTF
Study: PMC4150776
